Disease: Heart Function Tests
Species: Homo sapiens
Database: DisGeNET, all sources
UMLS: C0018803
Class: Diagnostic Procedure

Score 0.1 to 0.3 (17):
- CASQ2 (calsequestrin 2)
- NFIA (nuclear factor I A)
- PRKCA (protein kinase C alpha)
- SCN5A (sodium voltage-gated channel alpha subunit 5)
- SCN10A (sodium voltage-gated channel alpha subunit 10)
- TBX5 (T-box transcription factor 5)
- TKT (transketolase)
- GOSR2 (golgi SNAP receptor complex member 2)
- KLF12 (KLF transcription factor 12)
- LRIG1 (leucine rich repeats and immunoglobulin like domains 1)
- SIPA1L1 (signal induced proliferation associated 1 like 1)
- SETBP1 (SET binding protein 1)
- CRIM1 (cysteine rich transmembrane BMP regulator 1)
- HEATR5B (HEAT repeat containing 5B)
- SLC25A26 (solute carrier family 25 member 26)
- VTI1A (vesicle transport through interaction with t-SNAREs 1A)
- LNCAROD (lncRNA activating regulator of DKK1)
